Curated Gene Ontology annotations of one organism
Evidence codes: ISS sequence or structural similarity

mitochondrial inner membrane (cellular component, GO:0005743)
- MT-CO2 (Cytochrome c oxidase subunit 2): located in, ISS

respiratory chain complex IV (cellular component, GO:0045277)
- MT-CO2: part of, ISS

cytochrome-c oxidase activity (molecular function, GO:0004129)
- MT-CO2: enables, ISS; contributes to, ISS

Organism: Oenomys hypoxanthus
